Organism: Homo sapiens
Source: Human Protein Atlas

Genes (1):
- MBP (myelin basic protein)

Gene class: Autoimmune encephalomyelitis
